EPAS1-related polycythemia-pheochromocytoma/paraganglioma syndrome
Homo sapiens, Orphanet rare diseases and associated genes

A rare, endocrine disease characterized by early onset of polycythemia, and later occuring multiple paragangliomas. Clinical presentation includes hypertension, headaches, fatigue, nausea, anxiety, and high concentration of red blood cells, leading to increased risk of stroke and pulmonary thromboembolism.

Identifier: ORPHA:324299
Parent terms: is a Genetic neuroendocrine tumor; is a Rare genetic adrenal disease; is a Genetic polycythemia; is a Pheochromocytoma-paraganglioma; is a Polycythemia

Associated genes (1):
- EPAS1 (endothelial PAS domain protein 1): disease-causing somatic mutation(s), PMID:22931260
